Disease: MASA syndrome
Species: Mus musculus
Database: Alliance of Genome Resources disease annotations
Description: A hereditary spastic paraplegia that is characterized by hydrocephalus, spasticity of the lower limbs, adducted thumbs, aphasia, seizures, agenesis of the corpus callosum and intellectual disability in the mild to moderate range.
Identifier: DOID:0060246
Synonyms: adducted thumb with mental retardation; clasped thumb and mental retardation; congenital clasped thumb with mental retardation; Crash syndrome; Gareis-Mason syndrome; hereditary spastic paraplegia 1
Parent terms: is a X-linked recessive disease; is a intellectual disability; is a syndrome; is a hereditary spastic paraplegia
Evidence codes: IEA electronic annotation; TAS traceable author statement

Associated genes (7):
- Trpm3 (transient receptor potential cation channel, subfamily M, member 3): implicated via orthology, IEA based on gtl-2 (Cel)
- Nrcam (neuronal cell adhesion molecule): implicated via orthology, IEA based on Nrg (Dme), lad-2 (Cel)
- Chl1 (cell adhesion molecule L1-like): implicated via orthology, IEA based on Nrg (Dme), lad-2 (Cel)
- Trpm7 (transient receptor potential cation channel, subfamily M, member 7): implicated via orthology, IEA based on gtl-2 (Cel)
- Nfasc (neurofascin): implicated via orthology, IEA based on Nrg (Dme), lad-2 (Cel), sax-7 (Cel)
- L1cam (L1 cell adhesion molecule): implicated, TAS (L1cam<tm1Mtei>) PMID:9354804 | implicated via orthology, IEA based on L1CAM (Hsa), Nrg (Dme), lad-2 (Cel)
- Trpm1 (transient receptor potential cation channel, subfamily M, member 1): implicated via orthology, IEA based on gtl-2 (Cel)
